Cell type: Intrinsic primary afferent neuron, Intestine
Species: Mus musculus
Database: CellMarker 2.0
Papers: Combinatorial Transcriptional Profiling of Mouse and Human Enteric Neurons Identifies Shared and Disparate Subtypes In Situ. Gastroenterology 2020 (PMID 33010250)
Tissue: Intestine
Condition: normal

Marker genes (5):
- Klhl1 (kelch-like 1): experiment (PMID 33010250)
- Calcb (calcitonin-related polypeptide, beta): experiment (PMID 33010250)
- Calb1 (calbindin 1): experiment (PMID 33010250)
- Calb2 (calbindin 2): experiment (PMID 33010250)
- Nefl (neurofilament, light polypeptide): experiment (PMID 33010250)
